Gene list: Ectropion inferior cleft lip and or palate
Species: Homo sapiens
Database: Enrichr library Rare Diseases AutoRIF ARCHS4 Predictions
Set type: genes associated with a disease
Resource: https://amp.pharm.mssm.edu/geneshot/

Genes (200):
FLII, CLUH, EPHA2, STEAP3, DVL3, SLC39A7, CHPF2, MGAT4B, GAA, APH1A, LRP5, FLNB, NCOR2, COL18A1, PLXNB2, DAG1, AKT1, SNX33, GALNT2, SERPINH1, CD81, FAM120A, LAMC1, POR, SLC39A14,
IRS1, PTPRK, APLP2, SDC4, AP3D1, PHRF1, RAD23B, NIBAN2, ITGB5, CDC42BPB, NFE2L1, MRC2, ERF, PXDC1, EIF4G1, CENPB, MPRIP, ARHGAP35, KIF1C, ABCC1, GIPC1, ARFGAP1, LASP1, ATRN, ABL1,
ZC3H7B, NHSL3, SEC16A, TRIP10, SELENON, CERS2, EVC, EXT1, SHB, ZDHHC5, VAV2, ANKRD52, NOTCH2, ACIN1, YAP1, SH3PXD2A, SACK1G, PCNX3, GRINA, TIMP2, BCAR1, CHMP4B, RRBP1, MAP3K6, MYO1B,
DOCK1, SPSB1, MMP14, CAPNS1, PERP, CNOT12, LZTS2, HDLBP, CRTAP, SMG5, CYFIP1, PVR, SEC61A1, SNX9, ISY1-RAB43, SHC1, AJUBA, ACTN4, GANAB, SDC1, SKI, SCRIB, PTK7, CDC42EP1, CTNND1,
NACC1, NUCB1, SH3PXD2B, PLEKHM2, P4HB, PTPN23, MYO1C, KIRREL1, SMURF1, SLC4A2, TMBIM1, TMEM63B, CEP170B, FKBP10, MOGS, EPHB4, NECTIN2, SACK1H, SCAF1, KHNYN, TJP2, H6PD, EPAS1, IL13RA1, SERINC2,
GTF3C1, STK24, RARG, BLTP2, UPF1, TTYH3, RAB11FIP5, TPD52L2, ARHGEF11, MICALL1, FOSL2, LRP1, ACTN1, GCN1, ITPKC, PIEZO1, SDF4, LAMB2, TANC1, PLXNA1, SEPTIN9, NOMO1, TEAD1, CTNNA1, PRRC2A,
TM9SF4, MYOF, INF2, MYH9, SLC12A4, GPR107, JUP, SURF4, OSMR, LRRC59, LMNA, PTPRF, CUEDC1, PPARD, FNDC3B, RAI1, AKT1S1, TBC1D9B, CHPF, DSP, SH3BP4, TAOK2, PLCB3, MAPKAPK2, LAMB1,
TEAD3, DAB2IP, TNS3, CARM1, RPTOR, INTS1, NDST1, MINK1, NOP9, UBE2Z, CIC, SORBS3, KIF13A, CLDN1, SUPT6H, LAMP1, PLOD1, NID1, INPPL1, KIFC3, MYO1E, BCL9L, ANO6, KDM5C, EPS8L2
